GO term: CURI complex
Species: Macaca mulatta
Database: Gene Ontology annotations
Description: A protein complex that is involved in the transcription of ribosomal genes. In Saccharomyces this complex consists of Ckb2p, Utp22p, Rrp7p and Ifh1p.
Identifier: GO:0032545
Parent terms: is a nuclear protein-containing complex
Aspect: cellular component
Evidence codes: IBA biological aspect of ancestor

Genes annotated directly (2):
- RRP7A (ribosomal RNA processing 7 homolog A): part of, IBA
- NOL6 (nucleolar protein 6): part of, IBA
